Organism: Homo sapiens
Source: DrugCentral

Targets (27):
- HRH1 (histamine receptor H1): pKi 8.777; gpcr
- AOX1 (aldehyde oxidase 1): pIC50 5.854; enzyme
- CHRM1 (cholinergic receptor muscarinic 1): pKi 6.845; gpcr
- DRD1 (dopamine receptor D1): pKi 6.308; gpcr
- ADRA1A (adrenoceptor alpha 1A): pIC50 9.854; gpcr
- CHRM2 (cholinergic receptor muscarinic 2): pKi 6.164; gpcr
- SLC6A4 (solute carrier family 6 member 4): pKi 5.237; transporter
- ADRA1D (adrenoceptor alpha 1D): pKi 6.71; gpcr
- DRD3 (dopamine receptor D3): pKi 6.298; gpcr
- HTR2C (5-hydroxytryptamine receptor 2C): pKi 7.387; gpcr
- SLC6A2 (solute carrier family 6 member 2): inhibitor; mechanism of action; pKd 8.27; transporter
- HRH2 (histamine receptor H2): pKi 6.406; gpcr
- CHRM5 (cholinergic receptor muscarinic 5): pKi 6.939; gpcr
- CHRM4 (cholinergic receptor muscarinic 4): pKi 7.237; gpcr
- TRPM3 (transient receptor potential cation channel subfamily M member 3): blocker; pIC50 5.8; ion channel
- ADRA2B (adrenoceptor alpha 2B): pKi 6.876; gpcr
- DRD2 (dopamine receptor D2): pKi 6.177; gpcr
- HTR2B (5-hydroxytryptamine receptor 2B): pKi 6.67; gpcr
- ABCG2 (ATP binding cassette subfamily G member 2 (JR blood group)): transporter
- HTR6 (5-hydroxytryptamine receptor 6): pKi 6.383; gpcr
- CHRM3 (cholinergic receptor muscarinic 3): pKi 7; gpcr
- SLC6A3 (solute carrier family 6 member 3): pKd 6; transporter
- ADRA2A (adrenoceptor alpha 2A): pKi 6.165; gpcr
- CYP3A4 (cytochrome P450 family 3 subfamily A member 4): pIC50 5.364; enzyme
- ADRA2C (adrenoceptor alpha 2C): pKi 6.355; gpcr
- DRD5 (dopamine receptor D5): pKi 6.367; gpcr
- HTR2A (5-hydroxytryptamine receptor 2A): pKi 6.921; gpcr

Compound: maprotiline
